Organism: Candida albicans SC5314
Source: Gene Ontology annotations
Aspect: biological process
Evidence codes: IBA biological aspect of ancestor

Genes annotated directly (3):
- CAALFM_CR03180WA (uncharacterized protein): involved in, IBA
- GTR1 (Rag GTPase): involved in, IBA
- TMA19 (Tma19p): involved in, IBA

Further genes annotated to more specific terms (1):
- TOR1 (phosphatidylinositol kinase-related protein kinase)

GO term: negative regulation of autophagy
Any process that stops, prevents, or reduces the frequency, rate or extent of autophagy. Autophagy is the process in which cells digest parts of their own cytoplasm.
Identifier: GO:0010507
Parent terms: is a negative regulation of catabolic process; is a regulation of autophagy
Regulates: negatively regulates autophagy
Child terms with annotated genes: negative regulation of macroautophagy (1)
